Organism: Homo sapiens
Source: ChEA3 tissue library, circulatory
Content: genes co-expressed with the factor in samples of this tissue

Co-expressed genes (300):
ZNF879, COPB1, SKIC3, EXOC1, BBS12, ASCC3, ZNF146, LARS1, MED23, ZFYVE9, SMARCAD1, IFT70A, HECTD1, ANKRD50, BCAT1, WDR11, ZNF518B, BTBD10, PLS3, DNAJC13, PRPF18, AL109923.1, ZSCAN26, RANBP6, POT1,
TP53BP1, DHX40, VPS41, CLTC, POLR2B, CAND1, AC096949.1, ARFGEF2, SPTLC1, EXOC2, ZSCAN20, TAF2, ZNF627, GTF3C3, STAG1, NUP133, IFT70B, SEC23A, WASHC4, ZNF816, ZMYM4, TRAPPC11, EIF2A, CDCA4P4, PIK3R4,
WDR35, INTS8, AC092835.2, UGGT1, ZNF845, IDE, ATG5, CSDE1, CHD8, COPA, WDR47, SACS, ATMIN, NBAS, RPEP1, ZNF322, KIAA0753, COPB2, DDX50, ZNF616, DHX32, DOCK1, VIRMA, DESI2, AQR,
ZMYND11, FASTKD2, MTREX, EPRS1, ANKIB1, EIF4B, HDLBP, ZNF132, ZNF300, MSANTD4, CEP120, ASB7, MAP2K4, PTPRK, KLHL9, ZNF229, ZSCAN29, SETD3, AGPS, RPS6KC1, CANX, FAN1, ABCC4, TBC1D9, TRAPPC8,
SOCS6, CRNKL1, HEATR1, YME1L1, EVC2, ZNF805, XPOT, GPR161, ECPAS, DYNC1H1, NBR1, EML1, PARG, CCNG1, SPECC1L, GCC1, PLK2, ALS2, CDK13, LTN1, DCLRE1A, ZFP62, ZXDA, MFN1, ARHGAP21,
CUL4A, RP11-635N19.2, XPC, ZNF140, WDFY1, ANKRD27, THNSL1, FSBP, TBK1, FBXO28, RUFY1, CUL1, ADAMTS6, ZNF572, FBXO38, TM9SF2, NECTIN3, SEC31A, IARS1, GOLGA3, MIB1, RAB3GAP1, USP9X, ZNF184, RP11-98J23.2,
ZKSCAN5, ATR, ZZZ3, ATP11C, ZFR, EFL1, TRIP12, WDR75, CAMSAP1, TMX2P1, AP3B1, RP11-611O2.3, HEATR5B, SLC16A1, FZD6, SNX4, YEATS2, HBS1L, KLHL11, PARD3, INTS4, ATP6V1A, VPS50, RAB3GAP2, COG3,
GNAI3, CRK, FRMD6, GPR180, PTK2, GDI2, OPA1, ITGAV, MFAP3, KDM5A, BMS1, RNF6, PTPN11, APPBP2, ACTR3, PPP4R1, THAP12, AC026348.1, MYO1E, ZNF221, FSIP1, SART3, EIF2S3, ACTR8, TNKS,
STX6, ZNF823, BBS7, TWF1, BRAP, USO1, NEDD1, PLEKHG7, UHRF2, NAA30, CTD-2331H12.8, TOP2B, CHD6, LAMA4, LRPPRC, SCYL2, ZSCAN23, SF3B1, ICE1, BIVM-ERCC5, TMTC4, APC, UBE3C, PANK2, NOC3L,
FNDC3B, ZNF625, ZNF443, WASHC2A, WRN, TIGD6, ZNF343, RARS1, CPD, SMC6, ERCC8, TRIM37, PGM3, ELP1, ZNF189, ARMC1, UBA6, RP11-1070B7.3, SLC30A5, WASHC2C, LMAN1, SLC9D1, MEX3C, BAG5, ZNF501,
GPRASP2, PMS2P3, MAN1A2, DIS3, MYOF, TRIO, IPO5, RBM45, KRT18P31, DHX15, ZNF502, SPART, FLNA, SBNO1, SMG1P6, EIF4A2, MAN2A1, KDM5B, TAS2R10, ZNF607, CDV3, CTNNA1, RECQL, RP11-244H3.4, SYNJ2,
DDB1, KHNYN, CSNK2A1, CEP170, C3orf38, FEZ2, ZKSCAN2, CEBPG, SPIRE1, NSD1, FERRY3, NFU1P2, HACD3, TNKS2, STT3B, RP11-598P20.3, CLNS1A, DPRXP1, IMPACT, TRIT1, CPSF3, WDR89, XRN2, TPR, MPDZ

Transcription factor: ZNF112 (zinc finger protein 112)
